Organism: Mus musculus
Source: miEAA, miRPathDB GO Biological process mature

microRNAs (18):
- mmu-miR-1264-3p
- mmu-miR-449b
- mmu-miR-501-5p
- mmu-miR-484
- mmu-miR-449a-5p
- mmu-miR-449c-5p
- mmu-miR-511-5p
- mmu-miR-490-3p
- mmu-miR-1905
- mmu-miR-1936
- mmu-miR-135b-5p
- mmu-miR-582-5p
- mmu-miR-34b-3p
- mmu-miR-34c-5p
- mmu-miR-532-5p
- mmu-miR-23b-3p
- mmu-miR-135a-5p
- mmu-miR-23a-3p

microRNA set: body fluid secretion
